GO term: alkaline phosphatase activity
Species: Candida albicans SC5314
Database: Gene Ontology annotations
Description: Catalysis of the reaction: a phosphate monoester + H2O = an alcohol + phosphate, with an alkaline pH optimum.
Identifier: GO:0004035
Parent terms: is a phosphatase activity
Aspect: molecular function
Evidence codes: IBA biological aspect of ancestor

Genes annotated directly: enables, IBA (5):
- CAALFM_C108780WA (alkaline phosphatase)
- CAALFM_C400700CA (uncharacterized protein)
- PHO13 (Pho13p)
- PHO15 (4-nitrophenylphosphatase)
- PHO8 (Pho8p)
